Organism: Bos taurus
Source: Gene Ontology annotations
Aspect: molecular function
Evidence codes: IDA direct assay; IEA electronic annotation

Genes annotated directly (1):
- TGM2 (transglutaminase 2): enables, IDA PMID:25128524; IEA

GO term: peptide serotonyltransferase activity
Catalysis of the reaction: L-glutaminyl-[protein] + serotonin = 5-serotonyl-L-glutamyl-[protein] + NH4+.
Identifier: GO:0120294
Parent terms: is a acyltransferase activity, transferring groups other than amino-acyl groups
Child terms with annotated genes: histone serotonyltransferase activity (1)
